Curated Gene Ontology annotations of one organism
Evidence codes: ISS sequence or structural similarity

extracellular region (cellular component, GO:0005576)
- CAMP (Cathelicidin antimicrobial peptide): located in, ISS

vesicle (cellular component, GO:0031982)
- CAMP: located in, ISS

neutrophil activation (biological process, GO:0042119)
- CAMP: involved in, ISS

Organism: Ateles fusciceps
